# IRE1-mediated unfolded protein response

Organism: Saccharomyces cerevisiae S288C
Source: Gene Ontology annotations
Aspect: biological process
Evidence codes: IBA biological aspect of ancestor; IDA direct assay; IMP mutant phenotype

The series of molecular signals mediated by the endoplasmic reticulum stress sensor IRE1 (Inositol-requiring transmembrane kinase/endonuclease). Begins with activation of IRE1 in response to endoplasmic reticulum (ER) stress, and ends with regulation of a downstream cellular process, e.g. transcription. One target of activated IRE1 is the transcription factor HAC1 in yeast, or XBP1 in mammals; IRE1 cleaves an intron of a mRNA coding for HAC1/XBP1 to generate an activated HAC1/XBP1 transcription factor, which controls the up regulation of UPR-related genes. At least in mammals, IRE1 can also signal through additional intracellular pathways including JNK and NF-kappaB.

Genes annotated directly (5):
- IRE1 (bifunctional endoribonuclease/protein kinase IRE1): involved in, IDA PMID:19079236; IBA
- MID2 (Mid2p): involved in, IMP PMID:18971375
- SLT2 (mitogen-activated serine/threonine-protein kinase SLT2): involved in, IMP PMID:18971375
- SPT20 (Spt20p): involved in, IMP PMID:10652329
- TRL1 (tRNA ligase): involved in, IMP PMID:8898194

Complexes and other annotated entities (1):
- Ire1 serine/threonine-protein kinase/endoribonuclease complex: involved in, IDA PMID:19079236

Identifier: GO:0036498
Synonyms: endoplasmic reticulum unfolded protein response; IRE1 signaling; IRE1 branch of UPR; UPR signaling by IRE1 stress sensor
Parent terms: is a endoplasmic reticulum unfolded protein response
